Organism: Homo sapiens
Source: CellMarker 2.0
Tissue: Blood
Condition: Breast Cancer

Marker genes (2):
- HBB (hemoglobin subunit beta): review (PMID 34965952)
- HBA2 (hemoglobin subunit alpha 2): review (PMID 34965952)

Cell type: Red blood cell (erythrocyte), Blood, Breast Cancer
Cell Ontology: CL:0000232
Papers: Differential Survival and Therapy Benefit of Patients with Breast Cancer Are Characterized by Distinct Epithelial and Immune Cell Microenvironments. Clinical cancer research : an official journal of the American Association for 2021 (PMID 34965952)
